Relations of Saccharomyces cerevisiae LEU1 in curated interaction databases, through Pathway Commons

LEU1 interacts with ACO1 (IntAct) [PMID 22034500]; ADH1 (IntAct/BioGRID) [PMID 11805826, 16284124, 16429126, 21036361]; ADH2 (IntAct) [PMID 22034500]; ADH3 (IntAct) [PMID 22034500]; BAT1 (IntAct) [PMID 22034500]; BAT2 (IntAct) [PMID 22034500]; CIR1 (IntAct/BioGRID) [PMID 16554755]; CYC1 (IntAct) [PMID 16284124]; ENO1 (IntAct) [PMID 16284124, 22034500]; ENO2 (IntAct) [PMID 16284124]; FPR1 (IntAct) [PMID 16284124]; HEM1 (IntAct) [PMID 22034500]; IDH1 (IntAct) [PMID 22034500]; IDH2 (IntAct) [PMID 22034500]; MDH1 (IntAct) [PMID 22034500]; MRM1 (IntAct) [PMID 22034500]; MRP1 (IntAct) [PMID 22034500]; MRPL15 (IntAct) [PMID 22034500]; MRPL17 (IntAct) [PMID 22034500]; MRPL23 (IntAct) [PMID 22034500]; MRPL28 (IntAct) [PMID 22034500]; MRPL3 (IntAct) [PMID 22034500]; MRPL35 (IntAct) [PMID 22034500]; MRPL49 (IntAct) [PMID 22034500]; MRPL51 (IntAct) [PMID 22034500].
LEU1 interacts with MRPS35 (IntAct) [PMID 22034500]; MRPS9 (IntAct) [PMID 22034500]; OLA1 (IntAct) [PMID 16284124]; PAB1 (IntAct) [PMID 16284124]; PGK1 (IntAct) [PMID 16284124, 22034500]; RPL13A (IntAct) [PMID 16284124, 22034500]; RPL32 (IntAct) [PMID 22034500]; RPL5 (IntAct) [PMID 16284124]; RPN1 (IntAct/BioGRID) [PMID 16284124, 18757749]; RPN2 (IntAct) [PMID 16284124]; RPS2 (IntAct) [PMID 16284124]; RPS27A (IntAct) [PMID 16284124]; RPS5 (IntAct) [PMID 22034500]; SDH1 (IntAct) [PMID 22034500]; SEM1 (IntAct) [PMID 16284124]; SSA1 (IntAct) [PMID 16284124, 19536198]; SSA2 (IntAct) [PMID 16284124, 16429126, 19536198, 22034500]; TAL1 (IntAct) [PMID 16284124]; TIF1 (IntAct) [PMID 16284124, 22034500]; TOM1 (BioGRID) [PMID 27552055]; TPI1 (IntAct) [PMID 22034500].